Organism: Homo sapiens
Source: Enrichr library Rare Diseases AutoRIF ARCHS4 Predictions
Set type: genes associated with a disease
Resource: https://amp.pharm.mssm.edu/geneshot/

Genes (200):
DMRTB1, RASAL3, AMBRA1, NLRP8, CRYBG1, TUBB8P4, GNA14, H1-1, LCK, ZC2HC1B, TUBB8P9, KCNK9, NLRP5, BOD1, PLAGL2, NCAPD2P1, TUBBP5, CNBD1, CCR7, HDGFL1, SAXO1, TLE6, RP11-723O4.6, ASS1P11, PPRC1,
SLC6A5, LDLRAP1, IL17B, CORO7, DHX58, GDF9, TET3, PIWIL3, ZP1, TRIM77, TRAV20, WEE2, TMEM252, DTX2, SPDYC, REC114, TUBB8, BCL2L10, TNFRSF14, FLVCR2, TMC8, EHD1, ZNF840P, B3GNT2, CD53,
ZNF155, TNFSF12-TNFSF13, EIF4E1B, SUSD3, PIK3R5, HLA-E, CD3E, HAPLN3, SUPT20HL2, RP1-253B10.1, PROSER1, RASA3, ZCCHC2, ZP3, PCP4L1, ZAP70, SYTL3, ABCC6P1, PRKCH, ZAR1, CFAP58, EZHIP, SH2D4A, ASTL, GIMAP5,
IGSF10, PNLDC1, NLRP9, BMP15, CCDC27, MTMR3, MVP, NLRP2, EIF4ENIF1, ARHGEF1, TNFRSF1B, CORO1A, IPO8, KDM1B, ABCB4, ZAR1L, CYTH1, DPPA5, HLA-A, YBX2, NAA11, TRAF1, ACCSL, TUBB7P, NLRP4,
ARHGAP45, JAK3, ADORA2A, TENT4A, RHOG, NFKB2, TECTA, CCDC88C, RASSF5, PDCD1, CSK, C11orf40, ARID5A, RNF38, IKZF1, UNKL, ACTL8, HSF2BP, CD48, TUBB8B, KPNA7, TDRD1, SETD1B, TPRXL, ABTB2,
NINJ1, SLAMF1, NLRC5, ZP2, TCL1A, TMEM131L, EBLN1, ARHGAP4, NLRP13, TUBB8P11, ETS1, CARMIL2, HCLS1, ADAD1, IL10RA, TIAM1, OR8G5, REXO1, PARP12, DNMT1, SIN3A, FIGLA, MYO1G, LAPTM5, ARB2BP,
RMC1, DPPA3, RELB, PABPN1L, FAM228A, LIMD2, CCR5, RUNX3, HERC6, H1-8, GIT2, TRAC, SOCS1, NECAP2, ITK, TUBB8P6, CD6, ARHGAP30, HNRNPA1P8, GPR39, ALG1L15P, PADI6, NLRP11, TAP1, NPC1,
VAV1, GTF2A1L, DENND1C, PATL2, NPM2, HIPK4, FAM13A, EPSTI1, GEMIN5, TUBB8P10, SLC38A8, TUBB8P7, BMP6, TUBB8P8, LCP2, ZP4, GPSM3, TNFAIP8, PKD1L3, OOEP, KHDC3L, CCNB3, TMC6, MKRN6P, TACC3

Set: Autoimmune oophoritis
